# regulation of Arp2/3 complex-mediated actin nucleation

Organism: Sus scrofa
Source: Gene Ontology annotations
Aspect: biological process
Evidence codes: IBA biological aspect of ancestor; IEA electronic annotation

Any process that modulates the frequency, rate or extent of actin nucleation mediated by the Arp2/3 complex and interacting proteins.

Genes annotated directly (1):
- AP1AR (adaptor related protein complex 1 associated regulatory protein): involved in, IEA

Genes annotated directly: involved in, IBA (5):
- ARFIP1 (ADP ribosylation factor interacting protein 1)
- BRK1 (BRICK1 subunit of SCAR/WAVE actin nucleating complex)
- CARMIL1 (capping protein regulator and myosin 1 linker 1)
- CARMIL3 (capping protein regulator and myosin 1 linker 3)
- RNH1 (ribonuclease/angiogenin inhibitor 1)

Further genes annotated to more specific terms (11):
- CTNNA2 (catenin alpha 2)
- CYFIP1 (cytoplasmic FMR1 interacting protein 1)
- DNAI3 (dynein axonemal intermediate chain 3)
- FCHSD2 (FCH and double SH3 domains 2)
- GMFB (glia maturation factor beta)
- HIP1R (huntingtin interacting protein 1 related)
- LOC110256054
- NCKAP1 (NCK associated protein 1)
- WASF1 (WASP family member 1)
- WASF2 (WASP family member 2)
- WASF3 (WASP family member 3)

Identifier: GO:0034315
Parent terms: is a regulation of actin nucleation
Regulates: regulates Arp2/3 complex-mediated actin nucleation
Child terms with annotated genes: negative regulation of Arp2/3 complex-mediated actin nucleation (4); positive regulation of Arp2/3 complex-mediated actin nucleation (8)
